CLOMETHIAZOLE
Homo sapiens, Probes & Drugs

Targets (25):
- ALDH1A1 (aldehyde dehydrogenase 1 family member A1): biochemical pActivity 4.5
- CYP1A2 (cytochrome P450 family 1 subfamily A member 2): biochemical pActivity 4.5
- CYP2C19 (cytochrome P450 family 2 subfamily C member 19): biochemical pActivity 5.1
- CYP2C9 (cytochrome P450 family 2 subfamily C member 9): biochemical pActivity 5.6
- CYP2D6 (cytochrome P450 family 2 subfamily D member 6 (gene/pseudogene)): biochemical pActivity 4.9
- FBXO3 (F-box protein 3): biochemical pActivity 4.5
- FFP: biochemical pActivity 4.07
- GABRA1 (gamma-aminobutyric acid type A receptor subunit alpha1): positive allosteric modulator; drug target
- GABRA2 (gamma-aminobutyric acid type A receptor subunit alpha2): positive allosteric modulator; drug target
- GABRA3 (gamma-aminobutyric acid type A receptor subunit alpha3): positive allosteric modulator; drug target
- GABRA4 (gamma-aminobutyric acid type A receptor subunit alpha4): positive allosteric modulator; drug target
- GABRA5 (gamma-aminobutyric acid type A receptor subunit alpha5): positive allosteric modulator; drug target
- GABRA6 (gamma-aminobutyric acid type A receptor subunit alpha6): positive allosteric modulator; drug target
- GABRB1 (gamma-aminobutyric acid type A receptor subunit beta1): positive allosteric modulator; drug target
- GABRB2 (gamma-aminobutyric acid type A receptor subunit beta2): positive allosteric modulator; drug target
- GABRB3 (gamma-aminobutyric acid type A receptor subunit beta3): positive allosteric modulator; drug target
- GABRD (gamma-aminobutyric acid type A receptor subunit delta): positive allosteric modulator; drug target
- GABRE (gamma-aminobutyric acid type A receptor subunit epsilon): positive allosteric modulator; drug target
- GABRG1 (gamma-aminobutyric acid type A receptor subunit gamma1): positive allosteric modulator; drug target
- GABRG2 (gamma-aminobutyric acid type A receptor subunit gamma2): positive allosteric modulator; drug target
- GABRG3 (gamma-aminobutyric acid type A receptor subunit gamma3): positive allosteric modulator; drug target
- GABRP (gamma-aminobutyric acid type A receptor subunit pi): positive allosteric modulator; drug target
- GABRQ (gamma-aminobutyric acid type A receptor subunit theta): positive allosteric modulator; drug target
- KDM4E (lysine demethylase 4E): biochemical pActivity 4.55
- LMNA (lamin A/C): biochemical pActivity 7.65
